Compounds and their targets, Probes & Drugs
Organism: Homo sapiens

PD021251: PHZR (biochemical pActivity 7.11); LASR (biochemical pActivity 7.91)
PHENYLARSINE OXIDE: PI4KA (inhibitor)
SB-684387-B: PI4KA (inhibitor; biochemical pActivity 5.97); PIK3CA (inhibitor; biochemical pActivity 7.8)
T-00127_HEV1: PI4KB (biochemical pActivity 7.04)
ENVIROXIME: PI4KB (biochemical pActivity 7.26)
MI 14: PI4KB (biochemical pActivity 7.27)
UCB9608: PI4KB (biochemical pActivity 7.96)
BF 738735: PI4KB (biochemical pActivity 8.24)
AL-9: PI4KB (cellular pActivity 5.51)
GSK1379712: PI4KB (inhibitor; biochemical pActivity 6.02); TGFBR2 (inhibitor; biochemical pActivity 5.85); EPHB6 (inhibitor)
GSK1379737A: PI4KB (inhibitor; biochemical pActivity 6.05)
RO3201790-000: PI4KB (inhibitor; biochemical pActivity 6.05); PKN3 (inhibitor; biochemical pActivity 5.98); MAPK14 (biochemical pActivity 5.02)
compound 22 [WO2019141694A1]: PI4KB (inhibitor; biochemical pActivity 8.4)
Jedi2: PIEZO1 (activator)
Jedi1: PIEZO1 (activator)
Yoda 1: PIEZO1 (activator; biochemical pActivity 4.58; cellular pActivity 4.77)
Yaddle1: PIEZO1 (activator; biochemical pActivity 6.4; cellular pActivity 6.4)
Yoda2: PIEZO1 (activator; biochemical pActivity 6.82; cellular pActivity 6.82)
Yoda2b: PIEZO1 (activator; biochemical pActivity 6.9)
KC159: PIEZO1 (cellular pActivity 6.55)
ESCIN: PIEZO1 (inhibitor; biochemical pActivity 5.8)
Dooku1: PIEZO1 (inhibitor; biochemical pActivity 5.86); CHRNA3 (cellular pActivity 5.89); CHRNB4 (cellular pActivity 5.89)
N'-Isonicotinoylisonicotinohydrazide: PIGA (biochemical pActivity 4.41); HEMO (biochemical pActivity 4.47)
PITCOIN4: PIK3C2A (biochemical pActivity 7.1)
MIPS-21335: PIK3C2A (cellular pActivity 8.15); PIK3C2B (cellular pActivity 7.37)
PD243490: PIK3C2B (biochemical pActivity 6.37); EGFR (biochemical pActivity 7.1)
PD006476: PIK3C3 (biochemical pActivity 4.6); PIK3CG (biochemical pActivity 4.22)
PD138075: PIK3C3 (biochemical pActivity 7.27); PIK3CG (covalent; biochemical pActivity 7.27)
Autophinib: PIK3C3 (biochemical pActivity 7.72; cellular pActivity 7.4); GSK3B (biochemical pActivity 8.7)
SB02024: PIK3C3 (biochemical pActivity 7.85)
(2S)-SB02024: PIK3C3 (biochemical pActivity 8.7)
compound 5 [PMID: 34779204]: PIK3C3 (inhibitor; biochemical pActivity 7.08; cellular pActivity 7.08)
SAR405: PIK3C3 (inhibitor; biochemical pActivity 8.82; cellular pActivity 7.57)
PD079234: PIK3CA (biochemical pActivity 4.52)
ETP 45658: PIK3CA (biochemical pActivity 4.88); PIK3CD (biochemical pActivity 4.4)
PD242813: PIK3CA (biochemical pActivity 4.9); PI4KA (biochemical pActivity 5.6); PI4KB (cellular pActivity 6.3)
PD081414: PIK3CA (biochemical pActivity 4.92); MTOR (biochemical pActivity 9.66)
PD242154: PIK3CA (biochemical pActivity 5.04); HTR2C (cellular pActivity 8.11)
PD084644: PIK3CA (biochemical pActivity 5.07); MTOR (biochemical pActivity 7.66)
PD084874: PIK3CA (biochemical pActivity 5.24); MTOR (cellular pActivity 8.4)
